GO term: positive regulation of systemic arterial blood pressure
Species: Macaca mulatta
Database: Gene Ontology annotations
Description: The process that increases the force with which blood travels through the systemic arterial circulatory system.
Identifier: GO:0003084
Parent terms: is a positive regulation of blood pressure; part of regulation of systemic arterial blood pressure
Child terms with annotated genes: regulation of blood volume by renal aldosterone (1)
Aspect: biological process
Evidence codes: IBA biological aspect of ancestor

Genes annotated directly (2):
- AVP (arginine vasopressin): involved in, IBA
- ACE (angiotensin I converting enzyme): involved in, IBA

Further genes annotated to more specific terms (1):
CYP11B2
